# (1->3)-beta-D-glucan binding

Organism: Candida tropicalis MYA-3404
Source: Gene Ontology annotations
Aspect: molecular function
Evidence codes: IEA electronic annotation

Binding to a (1->3)-beta-D-glucan.

Genes annotated directly (1):
- PIR1 (beta-1,3-glucan linked protein): enables, IEA

Identifier: GO:0001872
Synonyms: 1,3-beta-D-glucan binding
Parent terms: is a polysaccharide binding
